Organism: Mus musculus
Source: CellMarker 2.0
Tissue: Embryo
Condition: normal

Marker genes (17):
- Bmp4 (bone morphogenetic protein 4): single-cell sequencing (PMID 29371425)
- Emcn (endomucin): single-cell sequencing (PMID 29371425)
- Fbn1 (fibrillin 1): single-cell sequencing (PMID 29371425)
- Gata4 (GATA binding protein 4): single-cell sequencing (PMID 29371425)
- Hand1 (heart and neural crest derivatives expressed 1): single-cell sequencing (PMID 29371425)
- Hand2 (heart and neural crest derivatives expressed 2): single-cell sequencing (PMID 29371425)
- Mef2c (myocyte enhancer factor 2C): single-cell sequencing (PMID 29371425)
- Myl4 (myosin, light polypeptide 4): single-cell sequencing (PMID 29371425)
- Neb (nebulin): single-cell sequencing (PMID 29371425)
- Nid1 (nidogen 1): single-cell sequencing (PMID 29371425)
- Popdc2 (popeye domain containing 2): experiment (PMID 34489600)
- Tbx20 (T-box 20): single-cell sequencing (PMID 29371425)
- Tbx3 (T-box 3): single-cell sequencing (PMID 29371425)
- Tnnc1 (troponin C, cardiac/slow skeletal): single-cell sequencing (PMID 29371425)
- Tnnt2 (troponin T2, cardiac): reported as cTnT; experiment (PMID 21139340)
- Ttn (titin): experiment (PMID 34489600)
- Vim (vimentin): single-cell sequencing (PMID 29371425)

Cell type: Cardiomyocyte, Embryo
Cell Ontology: CL:0002495
Papers: Usefulness of field potential as a marker of embryonic stem cell-derived cardiomyocytes, and endpoint analysis of embryonic stem cell test. The Journal of toxicological sciences 2010 (PMID 21139340) | Defining the earliest step of cardiovascular lineage segregation by single-cell RNA-seq. Science (New York, N.Y.) 2018 (PMID 29371425) | Integration of spatial and single-cell transcriptomic data elucidates mouse organogenesis. Nature biotechnology 2021 (PMID 34489600)
